Organism: Homo sapiens
Source: miEAA, miRTarBase mature

microRNAs (26):
hsa-miR-7156-3p, hsa-miR-484, hsa-miR-26a-5p, hsa-miR-6752-3p, hsa-miR-3613-3p, hsa-miR-4778-3p, hsa-miR-6749-3p, hsa-miR-6513-3p, hsa-miR-181b-5p, hsa-miR-4691-3p, hsa-miR-181a-5p, hsa-miR-4691-5p, hsa-miR-4501, hsa-miR-103a-2-5p, hsa-miR-6792-3p, hsa-miR-6875-3p, hsa-miR-181d-5p, hsa-miR-7113-3p, hsa-miR-4327, hsa-miR-4465, hsa-miR-26b-5p, hsa-miR-181c-5p, hsa-miR-1297, hsa-miR-3977, hsa-miR-6756-3p,
hsa-miR-4699-3p

microRNA set: ZNF664
